# PMC4113144-1476-4598-13-64-S5.xls-IRF1 Exon good-Unnamed 1 IRF1

Organism: Homo sapiens
Source: Enrichr library Rummagene transcription factors
Set type: gene sets mined from supplementary tables of open-access papers
Resource: https://rummagene.com/

Genes (34):
FLRT3, MYO5A, DYSF, SNRPGP15, CFAP119, CENPE, DDC, ATP5MK, EXO1, CD59, MAP2, HAGH, RAB5C, MYOF, WT1, ST7L, SORBS1, HLCS, SCAI, OSBPL8, HERC2, SNRPG, LCORL, RABEP2, TDRD1,
ANK3, NDUFC1, MSH5, RTN4, ACYP2, PRMT7, CHMP1A, RCCD1, ZBTB14

Study: PMC4113144
